GO0019752 carboxylic acid metabolic process
Rattus norvegicus, miEAA, miRWalk GO mature

microRNAs (1):
rno-miR-23a-3p
